ZNF697 (zinc finger protein 697)
Homo sapiens, ChEA3 tissue library, retina

Content: genes co-expressed with the factor in samples of this tissue

Co-expressed genes (300):
MAP4K4, ZFTA, FNBP1L, PANX1, TRIM45, UBTD2, ZNF618, VASH2, ZC2HC1A, GPR161, ANKRD50, ADGRA3, TMEM218, MSANTD3-TMEFF1, HDAC2, AGPAT4, SEPHS1, MARCKSL1, MEX3A, WASF1, SMARCD1, STX7, RBPJ, ZBTB39, HNRNPA0,
NEK3, HMGCR, CYP2R1, ERV3-1, XPR1, STMN1, CIBAR1, SQLE, RGS17, RP11-248C1.3, EXTL2, SPIN1, CAVIN4, CNR1, NAALAD2, AADAT, TFDP2, SCUBE3, TTC14, MACROH2A2, SESTD1, MAP3K7, ZNF300, PTF1A, CCDC14,
GAL3ST4, MARCKS, METAP1D, ZNF117, FGFBP3, PAX6, EPHA5, C8orf44, SFPQ, ZNF311, GLI1, PTMA, SLC10A7, TSTD2, CALM2, CCDC34, CTDSP2, MAML1, VANGL2, MED23, RP13-685P2.8, HMGB1, HNRNPA1, SCN3A, RBM17,
ZNF827, TRIM71, CCNA1, TUBA1A, CHD4, ZBTB5, PGM2L1, PDE7A, HNRNPA1L2, ATXN7L2, MSANTD2, NUDT11, TMEM169, PCGF3, ZRANB2, PCDHB15, BTF3L4, WDR48, EIF4G2, ZNF664, DTX4, APAF1, CPAP, CEP170, HNRNPDL,
TMTC2, ANAPC4, SUPT20H, ZNF84, FOXN4, CCDC112, ZSCAN9, RCBTB2, HMGCS1, CCNL2, DYNC1I2, TMSB15B, H3-3A, YWHAQ, HECTD2, NWD2, SMARCC1, CTC-278L1.1, UBP1, PHTF1, TNKS, ATG12, ZNF202, KIAA0408, NASP,
TUBB, NAP1L1, S1PR3, E2F5, PANK3, PURG, TIA1, SNCAIP, ARGLU1, TRIM24, ZFP69, ZHX2, CELF1, TOX, LGR5, SLITRK5, LMNB1, KLRA1P, SMARCAD1, TDG, H2BW2, NPR2, SYNCRIP, ZNF251, OBI1,
CNIH2, PBX2, CUX2, FAM76B, RP11-488L18.4, TENM3, HNRNPA3, MARCHF6, GTF2IP1, ZFC3H1, MYB, SCYL2, PLXNC1, DMTF1, GOPC, DDX39B, MIR1915HG, MAT2A, TMEFF1, LRRN3, TEX21P, NSD3, MOB1B, LDAH, ZNF22,
AP3M1, GNG2, CD24, DNMT3B, ASTE1, RPSAP41, NAA40, ATAT1, SH3GLB1, SOX11, ARHGAP21, UHRF2, RBM4B, C14orf39, E2F8, SLC25A36, ZNF711, BUD13, POU3F2, AGER, GTF3C4, RAF1, TFAP2D, NPY5R, THAP2,
ADGRL2, RP11-293D9.2, HMGB3, CNOT6, MTCYBP21, RP11-488L18.6, EIF3EP1, SRSF11, LRRC55, MTND6P21, TMTC4, GPR135, SNX30, NRAS, WDR82, RP11-712C19.1, KLF7, CCDC39, LRRCC1, LDLRAD3, MYBL1, RP11-551L14.8, CXCR4, PTPRD, NUP210P3,
TMSB15A, EBF3, EZH2, AGAP9, HNRNPK, GLI2, NKAIN1, PRDM10, NKTR, BCL7A, BCHE, POLB, DCAF12, RELN, NHLH2, RNF24, MAPK8, HNRNPH1, GTF2IP4, RIMS3, GNAQ, FAM13B, DCX, ATXN7L1, PPWD1,
CDC7, GRIP1, NHLRC3, GREB1, MTF2, FCF1P2, STMN2, RP11-359E7.3, ZSWIM6, RNF175, FZD5, TMEM131L, PBRM1, MASP2, NES, RP11-326C3.16, NBPF12, TARDBP, RBM5, MTNR1A, AC069257.6, TRA2A, RIMKLB, SOX2, C14orf132,
ZBTB26, USP24, RBM15B, ZNF140, DRP2, TAF11, STOX2, KLHL7, UBXN2B, NSUN6, MMP16, ZNF738, RP11-182J1.14, ZNF662, LRRTM2, ANKRD10, RP11-529F4.1, HP1BP3, PNISR, CCDC50, RBFOX2, PRSS46P, KIF5C, HNRNPR, SET
